Organism: Macaca mulatta
Source: Gene Ontology annotations
Aspect: biological process
Evidence codes: IEA electronic annotation

Genes annotated directly: involved in, IEA (4):
MARCHF2, LRP1, LDLR, LAPTM5

GO term: positive regulation of lysosomal protein catabolic process
Any process that activates or increases the frequency, rate or extent of lysosomal protein catabolic process.
Identifier: GO:1905167
Synonyms: positive regulation of cellular protein breakdown in lysosome; positive regulation of cellular protein catabolic process in lysosome; positive regulation of cellular protein catabolism in lysosome; positive regulation of cellular protein degradation in lysosome; positive regulation of lysosomal protein catabolism; positive regulation of lysosomal protein degradation
Parent terms: is a positive regulation of protein catabolic process in the vacuole; is a regulation of lysosomal protein catabolic process
Regulates: positively regulates lysosomal protein catabolic process
